Organism: Homo sapiens
Source: Enrichr library DisGeNET
Set type: genes associated with a disease
Resource: https://www.disgenet.org

Genes (10):
- AKT2 (AKT serine/threonine kinase 2)
- CAV1 (caveolin 1)
- CIDEC (cell death inducing DFFA like effector c)
- LEP (leptin)
- LIPE (lipase E, hormone sensitive type)
- LMNA (lamin A/C)
- PLIN1 (perilipin 1)
- PPARG (peroxisome proliferator activated receptor gamma)
- PPP1R3A (protein phosphatase 1 regulatory subunit 3A)
- ZMPSTE24 (zinc metallopeptidase STE24)

Gene set: Familial Partial Lipodystrophy, Type 1
